GO term: detoxification of cadmium ion
Species: Homo sapiens
Database: Gene Ontology annotations
Description: Any process that reduces or removes the toxicity of cadmium ion. These may include transport of cadmium away from sensitive areas and to compartments or complexes whose purpose is sequestration of cadmium ion.
Identifier: GO:0071585
Parent terms: is a detoxification of inorganic compound; part of stress response to cadmium ion
Child terms with annotated genes: cellular detoxification of cadmium ion (3)
Aspect: biological process
Evidence codes: IEA electronic annotation

Genes annotated directly (2):
- MT3 (metallothionein 3): involved in, IEA
- SLC30A1 (solute carrier family 30 member 1): involved in, IEA

Further genes annotated to more specific terms (3):
- ABCB6 (ATP binding cassette subfamily B member 6 (LAN blood group))
- SLC11A1 (solute carrier family 11 member 1)
- SLC39A8 (solute carrier family 39 member 8)
